RNA folding
Schizosaccharomyces pombe, Gene Ontology annotations

The process of assisting in the covalent and noncovalent assembly of single or multimeric RNAs into the correct tertiary structure.

Identifier: GO:0034337
Parent terms: is a cellular process
Child terms with annotated genes: tRNA folding (1)
Aspect: biological process
Evidence codes: IEA electronic annotation

Genes annotated directly: involved in, IEA (7):
gnr1, imp4, lsm2, lsm3, lsm4, lsm8, trm1

Further genes annotated to more specific terms (1):
sla1
